# POU5F1 (POU class 5 homeobox 1) (part 4 of 5)

Organism: Homo sapiens
Source: TFLink, small- and large-scale evidence

Targets, continued:
PGGT1B, PGK1, PGLS, PGLYRP1, PGLYRP2, PGLYRP3, PGLYRP4, PGM1, PGM2, PGM2L1, PGM3, PGM5, PGP, PGPEP1, PGPEP1L, PGR, PGRMC1, PGRMC2, PGS1, PHACTR1, PHACTR2, PHACTR3, PHACTR4, PHAF1, PHAX,
PHB1, PHB2, PHC1, PHC2, PHC3, PHETA1, PHETA2, PHEX, PHF1, PHF10, PHF11, PHF12, PHF13, PHF14, PHF19, PHF2, PHF20, PHF20L1, PHF21A, PHF21B, PHF23, PHF24, PHF3, PHF5A, PHF6,
PHF7, PHF8, PHGDH, PHGR1, PHIP, PHKA1, PHKA2, PHKB, PHKG1, PHKG2, PHLDA1, PHLDA2, PHLDA3, PHLDB1, PHLDB2, PHLDB3, PHLPP1, PHLPP2, PHOSPHO1, PHOSPHO2, PHOX2A, PHOX2B, PHPT1, PHRF1, PHTF1,
PHTF2, PHYH, PHYHD1, PHYHIP, PHYHIPL, PHYKPL, PI15, PI16, PI4K2A, PI4K2B, PI4KA, PI4KB, PIANP, PIAS1, PIAS2, PIAS3, PIAS4, PIBF1, PICALM, PICK1, PID1, PIDD1, PIERCE1, PIERCE2, PIEZO1,
PIEZO2, PIF1, PIGA, PIGB, PIGBOS1, PIGC, PIGF, PIGG, PIGH, PIGK, PIGL, PIGM, PIGN, PIGO, PIGP, PIGQ, PIGR, PIGS, PIGT, PIGU, PIGV, PIGW, PIGX, PIGY, PIGZ,
PIH1D1, PIH1D2, PIK3AP1, PIK3C2A, PIK3C2B, PIK3C2G, PIK3C3, PIK3CA, PIK3CB, PIK3CD, PIK3IP1, PIK3R1, PIK3R2, PIK3R3, PIK3R4, PIK3R5, PIK3R6, PIKFYVE, PILRB, PIM1, PIM2, PIM3, PIMREG, PIN1, PIN4,
PINK1, PINLYP, PINX1, PIP4K2A, PIP4K2B, PIP4K2C, PIP4P1, PIP4P2, PIP5K1A, PIP5K1B, PIP5K1C, PIP5KL1, PIPOX, PIR, PIRT, PISD, PITHD1, PITPNA, PITPNB, PITPNC1, PITPNM1, PITPNM2, PITPNM3, PITRM1, PITX1,
PITX2, PITX3, PIWIL1, PIWIL2, PIWIL4, PJA1, PJA2, PJVK, PKD1, PKD1L2, PKD2, PKD2L1, PKD2L2, PKDCC, PKDREJ, PKHD1, PKHD1L1, PKIA, PKIB, PKIG, PKLR, PKM, PKMYT1, PKN1, PKN2,
PKN3, PKNOX1, PKNOX2, PKP1, PKP2, PKP3, PKP4, PLA1A, PLA2G12A, PLA2G12B, PLA2G15, PLA2G2A, PLA2G2D, PLA2G2E, PLA2G2F, PLA2G3, PLA2G4A, PLA2G4B, PLA2G4C, PLA2G4D, PLA2G4E, PLA2G5, PLA2G6, PLA2G7, PLA2R1,
PLAA, PLAAT1, PLAAT2, PLAAT3, PLAAT5, PLAC1, PLAC8, PLAC9, PLAG1, PLAGL1, PLAGL2, PLAT, PLAU, PLAUR, PLB1, PLBD1, PLBD2, PLCB1, PLCB2, PLCB3, PLCB4, PLCD1, PLCD3, PLCD4, PLCE1,
PLCG1, PLCG2, PLCH1, PLCH2, PLCL1, PLCL2, PLCXD1, PLCXD2, PLCXD3, PLCZ1, PLD1, PLD2, PLD3, PLD5, PLD6, PLEC, PLEK2, PLEKHA1, PLEKHA2, PLEKHA3, PLEKHA4, PLEKHA5, PLEKHA6, PLEKHA7, PLEKHA8,
PLEKHB1, PLEKHB2, PLEKHD1, PLEKHF1, PLEKHF2, PLEKHG1, PLEKHG2, PLEKHG3, PLEKHG4, PLEKHG4B, PLEKHG5, PLEKHG6, PLEKHG7, PLEKHH1, PLEKHH2, PLEKHH3, PLEKHJ1, PLEKHM1, PLEKHM2, PLEKHM3, PLEKHN1, PLEKHO1, PLEKHO2, PLEKHS1, PLGRKT,
PLIN1, PLIN2, PLIN3, PLIN4, PLIN5, PLK1, PLK2, PLK3, PLK4, PLK5, PLLP, PLOD1, PLOD2, PLOD3, PLP1, PLP2, PLPBP, PLPP1, PLPP2, PLPP3, PLPP4, PLPP5, PLPP6, PLPP7, PLPPR1,
PLPPR2, PLPPR3, PLPPR4, PLPPR5, PLRG1, PLS1, PLS3, PLSCR1, PLSCR2, PLSCR3, PLSCR4, PLSCR5, PLTP, PLXDC1, PLXDC2, PLXNA2, PLXNA3, PLXNA4, PLXNB1, PLXNB2, PLXNB3, PLXNC1, PLXND1, PM20D1, PM20D2,
PMAIP1, PMEL, PMEPA1, PMF1, PMFBP1, PML, PMM1, PMM2, PMP22, PMPCA, PMPCB, PMS1, PMS2, PMVK, PNCK, PNISR, PNKD, PNKP, PNLDC1, PNLIP, PNLIPRP1, PNLIPRP3, PNMA1, PNMA2, PNMA3,
PNMA8A, PNMA8B, PNMA8C, PNMT, PNN, PNO1, PNOC, PNP, PNPLA3, PNPLA4, PNPLA5, PNPLA6, PNPLA7, PNPLA8, PNPO, PNPT1, PNRC1, PNRC2, POC1A, POC1B, POC1B-GALNT4, POC5, PODN, PODNL1, PODXL,
PODXL2, POFUT1, POFUT2, POFUT3, POFUT4, POGK, POGLUT1, POGLUT2, POGLUT3, POGZ, POLA1, POLA2, POLB, POLD1, POLD2, POLD3, POLD4, POLDIP2, POLDIP3, POLE, POLE2, POLE3, POLE4, POLG, POLG2,
POLH, POLI, POLK, POLL, POLM, POLN, POLQ, POLR1A, POLR1B, POLR1C, POLR1D, POLR1E, POLR1F, POLR1G, POLR1H, POLR2A, POLR2B, POLR2C, POLR2D, POLR2E, POLR2F, POLR2G, POLR2H, POLR2I, POLR2J,
POLR2J2, POLR2J3, POLR2K, POLR2L, POLR2M, POLR3A, POLR3B, POLR3C, POLR3D, POLR3E, POLR3F, POLR3G, POLR3GL, POLR3H, POLR3K, POLRMT, POM121, POM121C, POM121L12, POM121L2, POMC, POMGNT1, POMGNT2, POMK, POMP,
POMT1, POMT2, POMZP3, PON1, PON2, PON3, POP1, POP4, POP5, POP7, POPDC1, POPDC3, POR, PORCN, POT1, POTEH, POU2AF1, POU2AF3, POU2F1, POU2F2, POU2F3, POU3F1, POU3F2, POU3F3, POU3F4,
POU4F1, POU4F2, POU4F3, POU5F1, POU6F1, POU6F2, PPA1, PPA2, PPAN, PPARA, PPARD, PPARG, PPARGC1A, PPARGC1B, PPAT, PPCDC, PPCS, PPDPF, PPEF1, PPEF2, PPFIA1, PPFIA2, PPFIA3, PPFIA4, PPFIBP1,
PPFIBP2, PPHLN1, PPIA, PPIB, PPIC, PPID, PPIE, PPIF, PPIG, PPIH, PPIL1, PPIL2, PPIL3, PPIL4, PPIL6, PPIP5K2, PPL, PPM1A, PPM1B, PPM1D, PPM1E, PPM1F, PPM1G, PPM1H, PPM1J,
PPM1K, PPM1L, PPM1M, PPM1N, PPME1, PPOX, PPP1CA, PPP1CB, PPP1CC, PPP1R10, PPP1R11, PPP1R12A, PPP1R12B, PPP1R12C, PPP1R13B, PPP1R13L, PPP1R14A, PPP1R14B, PPP1R14C, PPP1R14D, PPP1R15A, PPP1R15B, PPP1R16A, PPP1R16B, PPP1R17,
PPP1R18, PPP1R1A, PPP1R1B, PPP1R1C, PPP1R2, PPP1R21, PPP1R26, PPP1R2C, PPP1R35, PPP1R36, PPP1R37, PPP1R3B, PPP1R3C, PPP1R3D, PPP1R3E, PPP1R3F, PPP1R3G, PPP1R42, PPP1R7, PPP1R8, PPP1R9A, PPP1R9B, PPP2CA, PPP2CB, PPP2R1A,
PPP2R1B, PPP2R2A, PPP2R2B, PPP2R2C, PPP2R2D, PPP2R3A, PPP2R3B, PPP2R3C, PPP2R5A, PPP2R5B, PPP2R5C, PPP2R5D, PPP2R5E, PPP3CA, PPP3CB, PPP3CC, PPP3R1, PPP4C, PPP4R1, PPP4R2, PPP4R3A, PPP4R3B, PPP4R3C, PPP4R4, PPP5C,
PPP5D1P, PPP6C, PPP6R1, PPP6R2, PPP6R3, PPRC1, PPT1, PPT2, PPTC7, PPWD1, PPY, PQBP1, PRAC1, PRAC2, PRADC1, PRAF2, PRAG1, PRAME, PRAP1, PRC1, PRCC, PRCD, PRCP, PRDM1, PRDM10,
PRDM11, PRDM12, PRDM13, PRDM14, PRDM15, PRDM16, PRDM2, PRDM4, PRDM5, PRDM6, PRDM8, PRDX1, PRDX2, PRDX3, PRDX4, PRDX5, PRDX6, PREB, PRELID1, PRELID2, PRELID3A, PRELID3B, PRELP, PREP, PREPL,
PREX1, PREX2, PRF1, PRH1, PRICKLE1, PRICKLE2, PRICKLE3, PRICKLE4, PRIM1, PRIM2, PRIMA1, PRIMPOL, PRKAA1, PRKAA2, PRKAB1, PRKAB2, PRKACA, PRKACB, PRKAG1, PRKAG2, PRKAG3, PRKAR1A, PRKAR1B, PRKAR2A, PRKAR2B,
PRKCA, PRKCB, PRKCD, PRKCE, PRKCG, PRKCH, PRKCI, PRKCQ, PRKCSH, PRKCZ, PRKD1, PRKD2, PRKD3, PRKDC, PRKG1, PRKG2, PRKN, PRKRA, PRKRIP1, PRKX, PRLH, PRLHR, PRLR, PRM1, PRM2,
PRMT1, PRMT2, PRMT2IP, PRMT3, PRMT5, PRMT6, PRMT7, PRMT8, PRMT9, PRND, PRNP, PRNT, PROC, PROCA1, PROCR, PROK1, PROK2, PROKR1, PROKR2, PROM1, PROM2, PROP1, PRORP, PROS1, PROSER1,
PROSER2, PROSER3, PROX1, PROX2, PROZ, PRP4K, PRPF18, PRPF19, PRPF3, PRPF31, PRPF38A, PRPF38B, PRPF39, PRPF4, PRPF40A, PRPF40B, PRPF6, PRPF8, PRPH, PRPS1, PRPS2, PRPSAP1, PRPSAP2, PRR11, PRR12,
PRR13, PRR14, PRR14L, PRR15, PRR15L, PRR16, PRR18, PRR19, PRR23A, PRR23C, PRR23E, PRR25, PRR27, PRR29, PRR3, PRR30, PRR34, PRR35, PRR36, PRR4, PRR5, PRR5-ARHGAP8, PRR5L, PRR7, PRRC1,
PRRC2A, PRRC2B, PRRC2C, PRRG1, PRRG2, PRRG3, PRRG4, PRRT1, PRRT1B, PRRT2, PRRT3, PRRT4, PRRX1, PRRX2, PRSS12, PRSS16, PRSS2, PRSS21, PRSS22, PRSS23, PRSS27, PRSS35, PRSS36, PRSS38, PRSS41,
PRSS42P, PRSS45P, PRSS46P, PRSS48, PRSS50, PRSS51, PRSS53, PRSS54, PRSS55, PRSS56, PRSS57, PRSS8, PRTFDC1, PRTG, PRUNE1, PRUNE2, PRX, PRXL2A, PRXL2B, PRXL2C, PSAP, PSAT1, PSCA, PSD, PSD2,
PSD3, PSD4, PSEN1, PSEN2, PSENEN, PSG11, PSG5, PSG8, PSIP1, PSKH1, PSKH2, PSMA1, PSMA2, PSMA3, PSMA4, PSMA5, PSMA6, PSMA7, PSMA8, PSMB1, PSMB10, PSMB11, PSMB2, PSMB3, PSMB4,
PSMB5, PSMB6, PSMB7, PSMB8, PSMB9, PSMC1, PSMC2, PSMC3, PSMC3IP, PSMC4, PSMC5, PSMC6, PSMD1, PSMD10, PSMD11, PSMD12, PSMD13, PSMD14, PSMD2, PSMD3, PSMD4, PSMD5, PSMD6, PSMD7, PSMD8,
PSMD9, PSME1, PSME2, PSME3, PSME3IP1, PSME4, PSMF1, PSMG1, PSMG2, PSMG3, PSMG4, PSORS1C1, PSPC1, PSPH, PSPN, PSRC1, PSTK, PSTPIP2, PTAFR, PTAR1, PTBP1, PTBP2, PTBP3, PTCD1, PTCD2,
PTCD3, PTCH1, PTCH2, PTCHD1, PTCHD4, PTDSS1, PTDSS2, PTEN, PTER, PTF1A, PTGDR, PTGDS, PTGER1, PTGER2, PTGER3, PTGER4, PTGES, PTGES2, PTGES3, PTGES3L, PTGFRN, PTGIS, PTGR1, PTGR2, PTGR3,
PTGS1, PTGS2, PTH1R, PTH2, PTH2R, PTHLH, PTK2, PTK2B, PTK6, PTK7, PTMA, PTMS, PTN, PTOV1, PTP4A1, PTP4A2, PTP4A3, PTPA, PTPDC1, PTPMT1, PTPN1, PTPN11, PTPN12, PTPN13, PTPN14,
PTPN18, PTPN2, PTPN21, PTPN23, PTPN3, PTPN4, PTPN5, PTPN6, PTPN7, PTPN9, PTPRA, PTPRB, PTPRC, PTPRCAP, PTPRD, PTPRE, PTPRF, PTPRG, PTPRH, PTPRJ, PTPRK, PTPRM, PTPRN, PTPRN2, PTPRO,
PTPRQ, PTPRR, PTPRS, PTPRT, PTPRU, PTPRZ1, PTRH1, PTRH2, PTRHD1, PTS, PTTG1, PTTG1IP, PTTG2, PTX3, PUDP, PUF60, PUM1, PUM2, PUM3, PURA, PURB, PURG, PUS1, PUS10, PUS3,
PUS7, PUS7L, PUSL1, PVALB, PVALEF, PVR, PWP1, PWWP2A, PWWP2B, PWWP3A, PXDC1, PXDN, PXDNL, PXK, PXMP2, PXMP4, PXN, PXT1, PXYLP1, PYCARD, PYCR1, PYCR2, PYCR3, PYDC1, PYDC2,
PYGB, PYGL, PYGM, PYGO1, PYGO2, PYHIN1, PYM1, PYROXD1, PYROXD2, PYURF, PYY, PZP, QARS1, QDPR, QKI, QNG1, QPCT, QPCTL, QPRT, QRFP, QRFPR, QRICH1, QRICH2, QRSL1, QSER1,
QSOX1, QSOX2, QTGAL, QTMAN, QTRT1, QTRT2, R3HCC1, R3HCC1L, R3HDM1, R3HDM2, R3HDM4, R3HDML, RAB10, RAB11A, RAB11B, RAB11FIP1, RAB11FIP2, RAB11FIP3, RAB11FIP4, RAB11FIP5, RAB12, RAB13, RAB14, RAB15, RAB17,
RAB18, RAB19, RAB1A, RAB1B, RAB20, RAB21, RAB22A, RAB23, RAB24, RAB25, RAB26, RAB27A, RAB27B, RAB28, RAB29, RAB2A, RAB2B, RAB30, RAB31, RAB32, RAB33A, RAB33B, RAB34, RAB35, RAB36,
RAB37, RAB38, RAB39A, RAB39B, RAB3A, RAB3B, RAB3C, RAB3D, RAB3GAP1, RAB3GAP2, RAB3IL1, RAB3IP, RAB40B, RAB40C, RAB41, RAB42, RAB43, RAB4A, RAB4B, RAB5A, RAB5B, RAB5C, RAB5IF, RAB6A, RAB6B,
RAB6C, RAB6D, RAB7A, RAB7B, RAB8A, RAB8B, RAB9A, RAB9B, RABAC1, RABEP1, RABEP2, RABEPK, RABGAP1, RABGAP1L, RABGEF1, RABGGTA, RABGGTB, RABIF, RABL2A, RABL2B, RABL3, RABL6, RAC1, RAC2, RAC3,
RACGAP1, RACK1, RAD1, RAD17, RAD18, RAD21, RAD21L1, RAD23A, RAD23B, RAD50, RAD51, RAD51AP1, RAD51AP2, RAD51B, RAD51C, RAD51D, RAD52, RAD54B, RAD54L, RAD54L2, RAD9A, RAD9B, RADIL, RADX, RAE1,
RAET1E, RAET1G, RAET1L, RAF1, RAG1, RAI1, RAI14, RAI2, RALA, RALB, RALBP1, RALGAPA1, RALGAPA2, RALGAPB, RALGDS, RALGPS1, RALGPS2, RALY, RALYL, RAMAC, RAMP1, RAMP2, RAMP3, RAN, RANBP1,
RANBP10, RANBP17, RANBP2, RANBP3, RANBP3L, RANBP6, RANBP9, RANGAP1, RANGRF, RAP1A, RAP1B, RAP1GAP, RAP1GAP2, RAP1GDS1, RAP2A, RAP2B, RAP2C, RAPGEF1, RAPGEF2, RAPGEF3, RAPGEF4, RAPGEF5, RAPGEF6, RAPGEFL1, RAPH1,
RAPSN, RARA, RARB, RARG, RARRES1, RARRES2, RARS1, RARS2, RASA1, RASA2, RASA3, RASA4, RASA4B, RASAL1, RASAL2, RASAL3, RASD1, RASD2, RASEF, RASGEF1A, RASGEF1B, RASGEF1C, RASGRF1, RASGRF2, RASGRP1,
RASGRP2, RASGRP3, RASGRP4, RASIP1, RASL10A, RASL10B, RASL11A, RASL11B, RASL12, RASSF1, RASSF10, RASSF2, RASSF3, RASSF4, RASSF5, RASSF6, RASSF7, RASSF8, RASSF9, RAVER1, RAVER2, RAX, RAX2, RB1, RB1CC1,
RBAK, RBAK-RBAKDN, RBBP4, RBBP5, RBBP6, RBBP7, RBBP8, RBBP8NL, RBBP9, RBCK1, RBFA, RBFOX1, RBFOX2, RBFOX3, RBIS, RBKS, RBL1, RBL2, RBM10, RBM11, RBM12, RBM12B, RBM14, RBM15, RBM15B,
RBM17, RBM18, RBM19, RBM20, RBM22, RBM23, RBM24, RBM25, RBM26, RBM27, RBM28, RBM3, RBM33, RBM34, RBM38, RBM39, RBM4, RBM41, RBM42, RBM43, RBM44, RBM45, RBM46, RBM47, RBM48,
RBM4B, RBM5, RBM6, RBM7, RBM8A, RBMS1, RBMS2, RBMS3, RBMX, RBMX2, RBMXL1, RBMXL2, RBP1, RBP2, RBP4, RBP5, RBP7, RBPJ, RBPJL, RBPMS, RBPMS2, RBSN, RBX1, RC3H1, RC3H2,
RCAN1, RCAN2, RCAN3, RCBTB1, RCBTB2, RCC1, RCC1L, RCC2, RCCD1, RCE1, RCHY1, RCL1, RCN1, RCN2, RCN3, RCOR1, RCOR2, RCOR3, RCSD1, RCVRN, RDH10, RDH11, RDH13, RDH14, RDH16,
RDH8, RDM1, RDX, REC114, REC8, RECK, RECQL, RECQL4, RECQL5, REDIC1, REELD1, REEP1, REEP2, REEP3, REEP4, REEP5, REEP6, REL, RELA, RELB, RELCH, RELL1, RELL2, RELN, RELT,
REM1, REM2, REN, RENBP, REP15, REPIN1, REPS1, REPS2, RER1, RERE, RERG, RERGL, RESF1, RESP18, REST, RET, RETNLB, RETREG1, RETREG2, RETREG3, RETSAT, REV1, REV3L, REX1BD, REXO1,
REXO2, REXO4, REXO5, RFC1, RFC2, RFC3, RFC4, RFC5, RFESD, RFFL, RFK, RFLNA, RFLNB, RFNG, RFPL1, RFPL2, RFPL3, RFPL3S, RFPL4B, RFT1, RFTN1, RFTN2, RFWD3, RFX1, RFX2,
RFX3, RFX4, RFX5, RFX6, RFX7, RFX8, RFXANK, RFXAP, RGCC, RGL1, RGL2, RGL3, RGMA, RGMB, RGN, RGP1, RGPD8, RGR, RGS1, RGS10, RGS11, RGS12, RGS14, RGS16, RGS17,
RGS19, RGS2, RGS20, RGS22, RGS3, RGS5, RGS6, RGS7, RGS7BP, RGS8, RGS9, RGS9BP, RGSL1, RHBDD1, RHBDD2, RHBDD3, RHBDF1, RHBDF2, RHBDL1, RHBDL2, RHBDL3, RHBG, RHCE, RHCG, RHEB,
RHEBL1, RHEX, RHNO1, RHO, RHOA, RHOB, RHOBTB1, RHOBTB2, RHOBTB3, RHOC, RHOD, RHOF, RHOG, RHOJ, RHOQ, RHOT1, RHOT2, RHOU, RHOV, RHPN1, RHPN2, RIBC1, RIBC2, RIC1, RIC3,
RIC8A, RIC8B, RICTOR, RIDA, RIF1, RIGI, RILP, RILPL1, RILPL2, RIMBP2, RIMKLA, RIMKLB, RIMOC1, RIMS1, RIMS2, RIMS3, RIMS4, RIN1, RIN2, RIN3, RING1, RINL, RINT1, RIOK1, RIOK2,
RIOK3, RIOX1, RIOX2, RIPK1, RIPK2, RIPK3, RIPK4, RIPOR1, RIPOR2, RIPOR3, RIPPLY2, RIPPLY3, RIT1, RITA1, RLF, RLIG1, RLIM, RLN2, RLN3, RMC1, RMDN1, RMDN2, RMDN3, RMI1, RMI2,
RMND1, RMND5A, RMND5B, RMP64, RNASE1, RNASE11, RNASE12, RNASE4, RNASE7, RNASE8, RNASEH1, RNASEH2A, RNASEH2B, RNASEH2C, RNASEK, RNASEK-C17orf49, RNASEL, RNASET2, RND1, RND2, RND3, RNF10, RNF103, RNF11, RNF111,
RNF112, RNF113A, RNF113B, RNF114, RNF115, RNF121, RNF122, RNF123, RNF125, RNF126, RNF128, RNF13, RNF130, RNF135, RNF138, RNF139, RNF14, RNF141, RNF144A, RNF144B, RNF145, RNF146, RNF148, RNF149, RNF150,
RNF151, RNF152, RNF157, RNF166, RNF167, RNF168, RNF169, RNF170, RNF175, RNF180, RNF181, RNF182, RNF185, RNF186, RNF187, RNF19A, RNF19B, RNF2, RNF20, RNF207, RNF208, RNF212, RNF212B, RNF213, RNF214,
RNF215, RNF216, RNF217, RNF220, RNF223, RNF224, RNF225, RNF227, RNF24, RNF25, RNF26, RNF31, RNF32, RNF34, RNF38, RNF39, RNF4, RNF40, RNF41, RNF43, RNF44, RNF5, RNF6, RNF7, RNF8,
RNFT1, RNFT2, RNGTT, RNH1, RNLS, RNMT, RNPC3, RNPEP, RNPEPL1, RNPS1, RO60, ROBO1, ROBO2, ROBO3, ROBO4, ROCK1, ROCK2, ROGDI, ROM1, ROMO1, ROPN1L, ROR1, ROR2, RORA, RORB,
RP1, RP2, RP9, RPA1, RPA2, RPA3, RPAIN, RPAP1, RPAP2, RPAP3, RPE, RPEL1, RPF1, RPF2, RPGR, RPGRIP1, RPGRIP1L, RPH3A, RPH3AL, RPIA, RPL10, RPL10A, RPL10L, RPL11, RPL12,
RPL13, RPL13A, RPL14, RPL15, RPL17, RPL17-C18orf32, RPL18, RPL18A, RPL19, RPL21, RPL22, RPL22L1, RPL23, RPL23A, RPL24, RPL26, RPL26L1, RPL27, RPL27A, RPL28, RPL29, RPL3, RPL30, RPL31, RPL32,
RPL34, RPL35, RPL35A, RPL36, RPL36A, RPL36A-HNRNPH2, RPL36AL, RPL37, RPL37A, RPL38, RPL39, RPL39L, RPL3L, RPL4, RPL41, RPL5, RPL6, RPL7, RPL7A, RPL7L1, RPL8, RPL9, RPLP0, RPLP1, RPLP2,
RPN1, RPN2, RPP14, RPP21, RPP25, RPP25L, RPP30, RPP38, RPP40, RPRD1A, RPRD1B, RPRD2, RPRM, RPRML, RPS10, RPS10-NUDT3, RPS11, RPS12, RPS13, RPS14, RPS15, RPS15A, RPS16, RPS17, RPS18,
RPS19, RPS19BP1, RPS2, RPS20, RPS21, RPS23, RPS24, RPS25, RPS26, RPS27, RPS27A, RPS27AP5, RPS27L, RPS28, RPS29, RPS3, RPS3A, RPS4X, RPS5, RPS6, RPS6KA1, RPS6KA2, RPS6KA3, RPS6KA4, RPS6KA5,
RPS6KA6, RPS6KB1, RPS6KB2, RPS6KC1, RPS6KL1, RPS7, RPS8, RPS9, RPSA, RPTOR, RPUSD1, RPUSD2, RPUSD3, RPUSD4, RRAD, RRAGA, RRAGB, RRAGC, RRAGD, RRAS, RRAS2, RRBP1, RREB1, RRH, RRM1,
RRM2, RRM2B, RRN3, RRP1, RRP12, RRP15, RRP1B, RRP36, RRP7A, RRP8, RRP9, RRS1, RSAD1, RSAD2, RSBN1, RSBN1L, RSF1, RSL1D1, RSL24D1, RSPH1, RSPH14, RSPH3, RSPH4A, RSPH6A, RSPH9,
RSPO1, RSPO2, RSPO3, RSPO4, RSPRY1, RSRC1, RSRC2, RSRP1, RSU1, RTBDN, RTCA, RTCB, RTEL1, RTEL1-TNFRSF6B, RTF1, RTF2, RTKN, RTKN2, RTL1, RTL10, RTL5, RTL6, RTL8A, RTL8B, RTL8C,
RTL9, RTN1, RTN2, RTN3, RTN4, RTN4IP1, RTN4R, RTN4RL1, RTN4RL2, RTP3, RTP5, RTRAF, RTTN, RUBCN, RUBCNL, RUFY1, RUFY2, RUFY3, RUFY4, RUMY1, RUNDC1, RUNDC3A, RUNDC3B, RUNX1, RUNX1T1,
RUNX2, RUNX3, RUSC1, RUSC2, RUSF1, RUVBL1, RUVBL2, RWDD1, RWDD2A, RWDD2B, RWDD3, RWDD4, RXFP1, RXFP3, RXRB, RXRG, RXYLT1, RYBP, RYK, RYR1, RYR2, RYR3, S100A1, S100A10, S100A11,
S100A12, S100A13, S100A14, S100A16, S100A2, S100A3, S100A4, S100A6, S100A9, S100B, S100PBP, S100Z, S1PR1, S1PR2, S1PR3, S1PR5, SAA1, SAA2, SAA2-SAA4, SAAL1, SAC3D1, SACK1A, SACK1B, SACK1C, SACK1D,
SACK1E, SACK1F, SACK1G, SACK1H, SACM1L, SACS, SAE1, SAFB, SAFB2, SAG, SALL1, SALL2, SALL3, SALL4, SAMD10, SAMD11, SAMD12, SAMD13, SAMD14, SAMD15, SAMD3, SAMD4A, SAMD4B, SAMD5, SAMD8,
SAMD9, SAMHD1, SAMM50, SAMTOR, SANBR, SAP130, SAP18, SAP25, SAP30, SAP30BP, SAP30L, SAPCD2, SAR1A, SAR1B, SARAF, SARDH, SARM1, SARNP, SARS1, SARS2, SART1, SART3, SASH1, SASS6, SAT1,
SAT2, SATB1, SATB2, SATL1, SAV1, SAXO1, SAXO2, SAXO4, SAXO5, SAXO6, SAYSD1, SBDS, SBF1, SBF2, SBK1, SBK2, SBK3, SBNO1, SBNO2, SBSN, SBSPON, SC5D, SCAF1, SCAF11, SCAF4,
SCAF8, SCAI, SCAMP1, SCAMP2, SCAMP3, SCAMP4, SCAMP5, SCAND1, SCAND3, SCAP, SCAPER, SCARA3, SCARA5, SCARB1, SCARB2, SCARF1, SCARF2, SCCPDH, SCD, SCD5, SCEL, SCFD1, SCFD2, SCG2, SCG3,
SCG5, SCGB1D2, SCGB2A1, SCGB2B2, SCGB3A1, SCGB3A2, SCGN, SCHIP1, SCIMP, SCIN, SCLT1, SCLY, SCMH1, SCML1, SCML2, SCN11A, SCN1A, SCN1B, SCN2A, SCN2B, SCN3A, SCN3B, SCN4A, SCN4B, SCN5A,
SCN7A, SCN8A, SCN9A, SCNM1, SCNN1A, SCNN1G, SCO1, SCO2, SCOC, SCP2, SCPEP1, SCRG1, SCRIB, SCRN1, SCRN2, SCRN3, SCRT1, SCRT2, SCT, SCTR, SCUBE1, SCUBE2, SCUBE3, SCX, SCYGR3,
SCYGR4, SCYL1, SCYL2, SCYL3, SDAD1, SDC1, SDC2, SDC3, SDC4, SDCBP, SDCBP2, SDCCAG8, SDE2, SDF2, SDF2L1, SDF4, SDHA, SDHAF1, SDHAF2, SDHAF3, SDHAF4, SDHB, SDHC, SDHD, SDK1,
SDK2, SDR16C5, SDR39U1, SDR42E1, SDS, SDSL, SEC11A, SEC11C, SEC13, SEC14L1, SEC14L2, SEC14L3, SEC14L4, SEC14L5, SEC14L6, SEC16A, SEC16B, SEC22A, SEC22B, SEC22C, SEC23A, SEC23B, SEC23IP, SEC24A, SEC24B,
SEC24C, SEC24D, SEC31A, SEC31B, SEC61A1, SEC61A2, SEC61B, SEC61G, SEC62, SEC63, SECISBP2, SECISBP2L, SECTM1, SEH1L, SEL1L, SEL1L2, SEL1L3, SELENBP1, SELENOF, SELENOH, SELENOI, SELENOK, SELENOM, SELENON, SELENOO,
SELENOP, SELENOS, SELENOT, SELENOV, SELENOW, SELL, SELP, SEM1, SEMA3A, SEMA3B, SEMA3C, SEMA3D, SEMA3E, SEMA3F, SEMA3G, SEMA4A, SEMA4B, SEMA4C, SEMA4D, SEMA4F, SEMA4G, SEMA5A, SEMA5B, SEMA6A, SEMA6B,
SEMA6C, SEMA6D, SEMA7A, SEMG2, SENP1, SENP2, SENP3, SENP3-EIF4A1, SENP5, SENP6, SENP7, SENP8, SEPHS1, SEPHS2, SEPSECS, SEPTIN1, SEPTIN10, SEPTIN11, SEPTIN12, SEPTIN2, SEPTIN3, SEPTIN4, SEPTIN5, SEPTIN6, SEPTIN7,
SEPTIN8, SEPTIN9, SERAC1, SERBP1, SERF2, SERGEF, SERHL2, SERINC1, SERINC2, SERINC3, SERINC4, SERINC5, SERP1, SERP2, SERPINA1, SERPINA11, SERPINA12, SERPINA9, SERPINB1, SERPINB10, SERPINB12, SERPINB13, SERPINB2, SERPINB6, SERPINB7,
SERPINB8, SERPINB9, SERPINC1, SERPIND1, SERPINE1, SERPINE2, SERPINE3, SERPINF1, SERPINF2, SERPING1, SERPINH1, SERPINI1, SERPINI2, SERTAD1, SERTAD2, SERTAD3, SERTAD4, SERTM1, SERTM2, SESN1, SESN2, SESN3, SESTD1, SET, SETBP1,
SETD1A, SETD1B, SETD2, SETD3, SETD4, SETD5, SETD6, SETD7, SETD9, SETDB1, SETDB2, SETMAR, SETX, SEZ6, SEZ6L, SEZ6L2, SF1, SF3A1, SF3A2, SF3A3, SF3B1, SF3B2, SF3B3, SF3B4, SF3B5,
SF3B6, SFI1, SFMBT1, SFMBT2, SFN, SFPQ, SFR1, SFRP1, SFRP2, SFRP4, SFRP5, SFSWAP, SFT2D1, SFT2D2, SFT2D3, SFTA2, SFTA3, SFTPA2, SFTPC, SFTPD, SFXN1, SFXN2, SFXN3, SFXN4, SFXN5,
SGCA, SGCB, SGCD, SGCE, SGCG, SGCZ, SGF29, SGIP1, SGK1, SGK2, SGK3, SGMS1, SGMS2, SGO1, SGO2, SGPL1, SGPP1, SGPP2, SGSH, SGSM1, SGSM2, SGSM3, SGTA, SGTB, SH2B1,
SH2B2, SH2B3, SH2D3A, SH2D3C, SH2D4A, SH2D4B, SH2D5, SH2D6, SH2D7, SH3BGR, SH3BGRL, SH3BGRL2, SH3BGRL3, SH3BP1, SH3BP2, SH3BP4, SH3BP5, SH3BP5L, SH3D19, SH3GL1, SH3GL2, SH3GL3, SH3GLB1, SH3GLB2, SH3KBP1,
SH3PXD2A, SH3PXD2B, SH3RF1, SH3RF2, SH3RF3, SH3TC1, SH3TC2, SH3YL1, SHANK1, SHANK2, SHANK3, SHARPIN, SHB, SHBG, SHC1, SHC2, SHC3, SHC4, SHCBP1, SHCBP1L, SHD, SHE, SHF, SHFL, SHH,
SHISA2, SHISA3, SHISA4, SHISA5, SHISA6, SHISA7, SHISA8, SHISA9, SHISAL2A, SHISAL2B, SHKBP1, SHLD1, SHLD2, SHLD3, SHMT1, SHMT2, SHOC1, SHOC2, SHOX, SHOX2, SHPK, SHPRH, SHQ1, SHROOM1, SHROOM2,
SHROOM3, SHTN1, SIAE, SIAH1, SIAH2, SIDT1, SIDT2, SIGIRR, SIGLEC15, SIGLEC8, SIGLECL1, SIGMAR1, SIK2, SIK3, SIKE1, SIL1, SIM1, SIM2, SIN3A, SIN3B, SINHCAF, SIPA1, SIPA1L1, SIPA1L2, SIPA1L3,
SIRAL1, SIRAL2, SIRPG, SIRT1, SIRT2, SIRT3, SIRT4, SIRT5, SIRT6, SIRT7, SIT1, SIVA1, SIX1, SIX2, SIX3, SIX4, SIX5, SIX6, SKA1, SKA2, SKA3, SKAP1, SKAP2, SKI, SKIC2,
SKIC3, SKIC8, SKIDA1, SKIL, SKOR1, SKOR2, SKP1, SKP2, SLA, SLAIN1, SLAIN2, SLAMF1, SLAMF7, SLAMF8, SLBP, SLC10A2, SLC10A3, SLC10A4, SLC10A6, SLC10A7, SLC11A1, SLC11A2, SLC12A1, SLC12A2, SLC12A4,
SLC12A5, SLC12A6, SLC12A7, SLC12A8, SLC12A9, SLC13A1, SLC13A2, SLC13A3, SLC13A4, SLC13A5, SLC14A1, SLC14A2, SLC15A1, SLC15A2, SLC15A3, SLC15A4, SLC16A1, SLC16A10, SLC16A11, SLC16A12, SLC16A13, SLC16A14, SLC16A2, SLC16A3, SLC16A5,
SLC16A6, SLC16A7, SLC16A8, SLC16A9, SLC17A3, SLC17A4, SLC17A5, SLC17A6, SLC17A7, SLC17A8, SLC17A9, SLC18A1, SLC18A2, SLC18A3, SLC18B1, SLC19A1, SLC19A2, SLC19A3, SLC1A1, SLC1A2, SLC1A3, SLC1A4, SLC1A5, SLC1A6, SLC20A1,
SLC20A2, SLC22A11, SLC22A14, SLC22A15, SLC22A16, SLC22A17, SLC22A2, SLC22A23, SLC22A3, SLC22A31, SLC22A4, SLC22A5, SLC22A7, SLC23A1, SLC23A2, SLC23A3, SLC24A1, SLC24A2, SLC24A3, SLC24A4, SLC24A5, SLC25A1, SLC25A10, SLC25A11, SLC25A12,
SLC25A13, SLC25A14, SLC25A15, SLC25A16, SLC25A17, SLC25A18, SLC25A19, SLC25A2, SLC25A20, SLC25A21, SLC25A22, SLC25A23, SLC25A24, SLC25A25, SLC25A26, SLC25A27, SLC25A28, SLC25A29, SLC25A3, SLC25A30, SLC25A31, SLC25A32, SLC25A33, SLC25A34, SLC25A35,
SLC25A36, SLC25A37, SLC25A38, SLC25A39, SLC25A4, SLC25A40, SLC25A42, SLC25A43, SLC25A44, SLC25A45, SLC25A46, SLC25A48, SLC25A5, SLC25A51, SLC25A53, SLC25A6, SLC26A1, SLC26A10P, SLC26A11, SLC26A2, SLC26A3, SLC26A4, SLC26A5, SLC26A6, SLC26A8,
SLC26A9, SLC27A1, SLC27A2, SLC27A3, SLC27A4, SLC27A5, SLC27A6, SLC29A1, SLC29A2, SLC29A3, SLC29A4, SLC2A1, SLC2A10, SLC2A11, SLC2A12, SLC2A13, SLC2A14, SLC2A2, SLC2A3, SLC2A4, SLC2A4RG, SLC2A5, SLC2A6, SLC2A7, SLC2A8,
SLC2A9, SLC30A1, SLC30A10, SLC30A2, SLC30A3, SLC30A4, SLC30A5, SLC30A6, SLC30A7, SLC30A8, SLC30A9, SLC31A1, SLC31A2, SLC32A1, SLC33A1, SLC33A2, SLC34A1, SLC34A2, SLC34A3, SLC35A1, SLC35A2, SLC35A3, SLC35A4, SLC35A5, SLC35B1,
SLC35B2, SLC35B3, SLC35B4, SLC35C1, SLC35D1, SLC35D2, SLC35D3, SLC35D4, SLC35E1, SLC35E2A, SLC35E2B, SLC35E3, SLC35E4, SLC35F1, SLC35F2, SLC35F3, SLC35F5, SLC35F6, SLC35G1, SLC35G2, SLC35G5, SLC35G6, SLC35H1, SLC36A1, SLC36A2,
SLC36A3, SLC36A4, SLC37A1, SLC37A2, SLC37A3, SLC38A1, SLC38A10, SLC38A12, SLC38A2, SLC38A3, SLC38A4, SLC38A5, SLC38A6, SLC38A7, SLC38A8, SLC38A9, SLC39A1, SLC39A10, SLC39A11, SLC39A12, SLC39A13, SLC39A14, SLC39A2, SLC39A3, SLC39A4,
SLC39A5, SLC39A6, SLC39A7, SLC39A8, SLC39A9, SLC3A1, SLC3A2, SLC40A1, SLC41A1, SLC41A2, SLC41A3, SLC43A1, SLC43A2, SLC43A3, SLC44A1, SLC44A2, SLC44A3, SLC44A4, SLC44A5, SLC45A1, SLC45A2, SLC45A3, SLC45A4, SLC46A1, SLC46A2,
SLC46A3, SLC47A1, SLC47A2, SLC48A1, SLC49A3, SLC49A4, SLC4A10, SLC4A11, SLC4A1AP, SLC4A2, SLC4A3, SLC4A4, SLC4A5, SLC4A7, SLC4A8, SLC50A1, SLC51A, SLC52A1, SLC52A2, SLC52A3, SLC5A1, SLC5A2, SLC5A3, SLC5A4, SLC5A5,
SLC5A6, SLC5A7, SLC60A1, SLC60A2, SLC61A1, SLC66A1, SLC66A1LP, SLC66A2, SLC66A3, SLC67A1, SLC67A1-AS, SLC67A2, SLC68A1, SLC6A1, SLC6A11, SLC6A12, SLC6A13, SLC6A15, SLC6A16, SLC6A17, SLC6A19, SLC6A2, SLC6A20, SLC6A3, SLC6A4,
SLC6A5, SLC6A6, SLC6A7, SLC6A8, SLC6A9, SLC71A1, SLC71A2, SLC71A3P, SLC75A1, SLC7A1, SLC7A10, SLC7A11, SLC7A13, SLC7A14, SLC7A2, SLC7A4, SLC7A5, SLC7A6, SLC7A6OS, SLC7A7, SLC7A8, SLC7A9, SLC8A1, SLC8A2, SLC8A3,
SLC8B1, SLC9A1, SLC9A2, SLC9A3, SLC9A4, SLC9A5, SLC9A6, SLC9A7, SLC9A8, SLC9A9, SLC9B1, SLC9B2, SLC9C2, SLC9D1, SLCO1A2, SLCO1B3, SLCO1B7, SLCO2A1, SLCO2B1, SLCO3A1, SLCO4A1, SLCO4C1, SLCO5A1, SLCO6A1, SLF1,
SLF2, SLFN11, SLFN12, SLFN12L, SLFN13, SLFN5, SLIRP, SLIRP-OT1, SLIT1, SLIT2, SLIT3, SLITRK1, SLITRK2, SLITRK3, SLITRK4, SLITRK5, SLK, SLMAP, SLN, SLTM, SLU7, SLX4, SLX4IP, SLX9, SMAD1,
SMAD2, SMAD3, SMAD4, SMAD5, SMAD6, SMAD7, SMAD9, SMAGP, SMAP1, SMAP2, SMARCA1, SMARCA2, SMARCA4, SMARCA5, SMARCAD1, SMARCAL1, SMARCB1, SMARCC1, SMARCC2, SMARCD1, SMARCD2, SMARCD3, SMARCE1, SMC1A, SMC1B,
SMC2, SMC3, SMC4, SMC5, SMC6, SMCHD1, SMCO1, SMCO2, SMCO4, SMCR8, SMDT1, SMG1, SMG5, SMG6, SMG7, SMG8, SMG9, SMIM1, SMIM10, SMIM10L1, SMIM10L2A, SMIM10L2B, SMIM11, SMIM11B, SMIM12,
SMIM13, SMIM14, SMIM15, SMIM19, SMIM20, SMIM22, SMIM23, SMIM24, SMIM26, SMIM28, SMIM29, SMIM30, SMIM31, SMIM32, SMIM36, SMIM39, SMIM41, SMIM43, SMIM5, SMIM7, SMIM8, SMKR1, SMLR1, SMNDC1, SMO,
SMOC1, SMOC2, SMOX, SMPD1, SMPD2, SMPD3, SMPD4, SMPDL3A, SMPDL3B, SMS, SMTN, SMTNL2, SMU1, SMUG1, SMURF1, SMURF2, SMYD1, SMYD2, SMYD3, SMYD4, SMYD5, SNAI1, SNAI2, SNAI3, SNAP23,
SNAP25, SNAP29, SNAP47, SNAP91, SNAPC1, SNAPC2, SNAPC3, SNAPC4, SNAPC5, SNAPIN, SNCA, SNCAIP, SNCB, SNCG, SND1, SNED1, SNF8, SNIP1, SNN, SNORC, SNPH, SNRK, SNRNP200, SNRNP25, SNRNP27,
SNRNP35, SNRNP40, SNRNP48, SNRNP70, SNRPA, SNRPA1, SNRPB, SNRPB2, SNRPC, SNRPD1, SNRPD2, SNRPD3, SNRPE, SNRPF, SNRPG, SNRPN, SNTA1, SNTB1, SNTB2, SNTG1, SNTG2, SNU13, SNUPN, SNURF, SNW1,
SNX1, SNX10, SNX11, SNX12, SNX13, SNX14, SNX15, SNX16, SNX17, SNX18, SNX19, SNX2, SNX21, SNX22, SNX24, SNX25, SNX27, SNX29, SNX3, SNX30, SNX31, SNX32, SNX33, SNX4, SNX5,
SNX6, SNX7, SNX8, SNX9, SOAT1, SOAT2, SOBP, SOCS1, SOCS2, SOCS3, SOCS4, SOCS5, SOCS6, SOCS7, SOD1, SOD2, SOD3, SOFU1, SOHLH2, SON, SORBS1, SORBS2, SORBS3, SORCS1, SORCS2,
SORCS3, SORD, SORL1, SORT1, SOS1, SOS2, SOST, SOSTDC1, SOWAHA, SOWAHB, SOWAHC, SOWAHD, SOX1, SOX10, SOX11, SOX12, SOX13, SOX14, SOX15, SOX17, SOX18, SOX2, SOX21, SOX3, SOX30,
SOX4, SOX5, SOX6, SOX7, SOX8, SOX9, SP1, SP100, SP110, SP140, SP140L, SP2, SP3, SP4, SP5, SP6, SP7, SP8, SP9, SPA17, SPACA1, SPACA5, SPACA6, SPACA9, SPACDR,
SPAG1, SPAG16, SPAG17, SPAG4, SPAG5, SPAG6, SPAG7, SPAG8, SPAG9, SPANXA1, SPANXB1, SPARC, SPARCL1, SPART, SPAST, SPATA1, SPATA12, SPATA13, SPATA17, SPATA18, SPATA2, SPATA20, SPATA21, SPATA22, SPATA24,
SPATA2L, SPATA31D1, SPATA31E1, SPATA31F1, SPATA31F3, SPATA31G1, SPATA31J1, SPATA32, SPATA33, SPATA4, SPATA6, SPATA6L, SPATA7, SPATA8, SPATA9, SPATC1, SPATC1L, SPATS1, SPATS2, SPATS2L, SPC24, SPC25, SPCS1, SPCS2, SPCS3,
SPDEF, SPDL1, SPDYA, SPDYC, SPECC1, SPECC1L, SPEF1, SPEF2, SPEG, SPEM1, SPEN, SPESP1, SPG11, SPG21, SPG7, SPHK1, SPHK2, SPHKAP, SPI1, SPIB, SPIC, SPICE1, SPIDR, SPIN1, SPIN2A
